Disease: Crouzon syndrome-acanthosis nigricans syndrome
Species: Mus musculus
Database: Alliance of Genome Resources disease annotations
Description: A syndrome characterized by Crouzon-like features, premature synostosis of cranial sutures, and acanthosis nigricans that has material basis in heterozygous missense mutation in the FGFR3 gene on chromosome 4p16.
Identifier: DOID:0111161
Synonyms: CAN; Crouzon-dermoskeletal syndrome; Crouzonodermoskeletal Syndrome; Crouzon syndrome with acanthosis nigricans
Parent terms: is a autosomal dominant disease; is a syndrome; is a Crouzon syndrome; is a acanthosis nigricans
Evidence codes: IEA electronic annotation

Associated genes (1):
- Fgfr3 (fibroblast growth factor receptor 3): implicated via orthology, IEA based on FGFR3 (Hsa)
